Relations of Homo sapiens MLYCD in MSigDB transcription factor motif sets, through Pathway Commons

MLYCD has its expression controlled by ELK1; MYOD1; REPIN1; TFAP4.